Organism: Homo sapiens
Source: miEAA, miRTarBase mature

microRNAs (58):
hsa-let-7a-5p hsa-let-7b-5p hsa-let-7c-5p hsa-let-7d-5p hsa-let-7e-5p hsa-let-7f-5p hsa-let-7g-5p hsa-let-7i-5p hsa-miR-1208 hsa-miR-124-3p hsa-miR-1247-3p hsa-miR-1281 hsa-miR-1304-3p hsa-miR-139-3p hsa-miR-185-5p hsa-miR-196a-5p hsa-miR-196b-5p hsa-miR-22-5p hsa-miR-296-3p hsa-miR-3134 hsa-miR-3150a-5p hsa-miR-3150b-5p hsa-miR-3617-5p hsa-miR-4306 hsa-miR-4311
hsa-miR-4458 hsa-miR-4485-5p hsa-miR-4500 hsa-miR-4534 hsa-miR-4644 hsa-miR-4695-3p hsa-miR-4764-3p hsa-miR-484 hsa-miR-495-3p hsa-miR-504-5p hsa-miR-5192 hsa-miR-549a-3p hsa-miR-552-5p hsa-miR-564 hsa-miR-5688 hsa-miR-5693 hsa-miR-579-3p hsa-miR-616-3p hsa-miR-618 hsa-miR-629-5p hsa-miR-641 hsa-miR-664b-3p hsa-miR-6736-3p hsa-miR-6758-3p hsa-miR-6760-3p
hsa-miR-6778-3p hsa-miR-6787-3p hsa-miR-6888-5p hsa-miR-744-5p hsa-miR-8081 hsa-miR-8082 hsa-miR-891a-3p hsa-miR-98-5p

microRNA set: MIEF1
